# ABplpapapp

Organism: Caenorhabditis elegans
Source: WormBase anatomy annotations

embryonic cell

Genes expressed here (7):
- egl-18 (Putative transcription factor egl-18): WBPaper00004833
- elt-6 (Transcription factor elt-6): WBPaper00004833
- hcp-3 (Histone H3-like centromeric protein hcp-3): uncertain, WBPaper00005281
- lsy-27 (Zinc finger protein lsy-27): WBPaper00040986
- nhr-2 (Nuclear hormone receptor family member nhr-2): uncertain, WBPaper00002779
- ten-1 (EGF-like domain-containing protein;Teneurin-1;Tox-GHH domain-containing protein): WBPaper00025239
- zip-8 (bZIP transcription factor 8): WBPaper00040986

Identifier: WBbt:0006693
Parent terms: is a embryonic cell
